Organism: Drosophila melanogaster
Source: Gene Ontology annotations
Aspect: molecular function
Evidence codes: IBA biological aspect of ancestor; IEA electronic annotation; ISS sequence or structural similarity

Genes annotated directly (2):
- Stt3A (Catalytic subunit 3A of the oligosaccharyltransferase complex): enables, IEA; ISS; IBA
- Stt3B (Catalytic subunit 3B of the oligosaccharyltransferase complex): enables, IEA; ISS; IBA

GO term: dolichyl-diphosphooligosaccharide-protein glycotransferase activity
Catalysis of the reaction: dolichyl diphosphooligosaccharide + protein L-asparagine = dolichyl diphosphate + a glycoprotein with the oligosaccharide chain attached by glycosylamine linkage to protein L-asparagine.
Identifier: GO:0004579
Synonyms: asparagine N-glycosyltransferase activity; dolichyl-diphosphooligosaccharide-protein glycosyltransferase activity; dolichyl-diphosphooligosaccharide:protein-L-asparagine oligopolysaccharidotransferase activity; dolichyldiphosphooligosaccharide-protein glycosyltransferase activity; dolichyldiphosphooligosaccharide-protein oligosaccharyltransferase activity; dolichyldiphosphoryloligosaccharide-protein oligosaccharyltransferase activity
Parent terms: is a oligosaccharyl transferase activity
